Hormone sensing differentiated cell, Mammary gland
Mus musculus, CellMarker 2.0

Cell Ontology: CL:0000066
Papers: Differentiation dynamics of mammary epithelial cells revealed by single-cell RNA sequencing. Nature communications 2017 (PMID 29225342)
Tissue: Mammary gland
Condition: normal

Marker genes (5):
- Cited1 (Cbp/p300-interacting transactivator with Glu/Asp-rich carboxy-terminal domain 1): single-cell sequencing (PMID 29225342)
- Esr1 (estrogen receptor 1 (alpha)): single-cell sequencing (PMID 29225342)
- Pgr (progesterone receptor): single-cell sequencing (PMID 29225342)
- Prlr (prolactin receptor): single-cell sequencing (PMID 29225342)
- S100a6 (S100 calcium binding protein A6 (calcyclin)): single-cell sequencing (PMID 29225342)
